DICER1-AS1 (DICER1 antisense RNA 1)
Homo sapiens, LncTarD

Positively regulated targets (1):
- ATG5 (autophagy related 5): Osteosarcoma, ceRNA(miR-30b), cell proliferation(+);cell invasion(+);cell autophagy(+); PMID 29772430
